Organism: Sus scrofa
Source: Gene Ontology annotations
Aspect: molecular function
Evidence codes: IBA biological aspect of ancestor; IEA electronic annotation

Genes annotated directly: enables, IBA; IEA (5):
IPO5, IPO4, IPO9, KPNB1, HIKESHI

Genes annotated directly: enables, IBA (8):
IPO11 IPO13 IPO8 NUTF2 RANBP6 TNPO1 TNPO2 TNPO3

Genes annotated directly: enables, IEA (4):
SNUPN KPNA3 TMCO6 KPNA1

Genes annotated directly: enables, IEA; IBA (5):
- KPNA6 (karyopherin subunit alpha 6)
- KPNA5 (karyopherin subunit alpha 5)
- KPNA4 (karyopherin subunit alpha 4)
- KPNA2 (karyopherin subunit alpha 2)
- KPNA7 (karyopherin subunit alpha 7)

GO term: nuclear import signal receptor activity
Combining with a nuclear import signal (NIS) on a cargo to be transported, to mediate transport of the cargo through the nuclear pore, from the cytoplasm to the nuclear lumen. The cargo can be either a RNA or a protein.
Identifier: GO:0061608
Parent terms: is a nucleocytoplasmic carrier activity
